# gluconeogenesis (GO:0006094)

Organism: Caenorhabditis elegans
Source: WormEnrichr library GO Biological Process GeneRIF Predicted zscore
Set type: genes predicted for the term from their co-expression with genes already linked to it

Genes (200):
faah-2, T28B11.1, rgl-1, frm-2, nhr-126, mak-1, prk-1, math-42, nhr-138, cest-26, C44H9.5, R11F4.1, F21A3.11, tmbi-4, glc-1, dnj-20, ugt-51, lfe-2, ctg-1, cka-1, fat-6, pde-2, spp-15, Y66D12A.24, ncr-1,
T19D12.2, frm-10, cest-17, C08F11.13, F54F7.2, irg-6, unc-115, daf-19, bre-2, ZK418.7, nhr-212, Y17G7B.8, K02A6.3, F10G7.5, fat-2, C39D10.11, F17C11.11, mboa-2, inx-13, nhr-100, T22B7.7, F28C1.3, F35E12.4, wdr-23, F07H5.5,
fbxa-127, ztf-17, lys-2, gly-6, fshr-1, dyf-7, F45D3.4, F26E4.7, clec-264, irg-5, str-176, ceeh-1, fbxl-1, C49A9.6, pnk-1, nhr-5, R05G6.10, catp-7, frm-4, mthf-1, hgap-2, tif-1A, mtm-1, cyk-1, cdf-1,
ZK1240.3, asp-4, F11A5.9, T12B3.3, pmp-2, sulp-8, lin-59, C44E12.1, sma-10, ZC443.3, exc-5, acl-12, ZK1055.6, mab-31, nhr-120, aakg-4, adah-1, F42G2.2, crim-1, fat-5, D2030.2, cld-1, fat-4, cyp-34A9, Y32B12C.5,
stdh-1, clec-65, prx-6, egl-44, brp-1, elt-3, ppm-2, ogt-1, nog-1, C32F10.4, dhs-2, lpr-2, pmk-3, sma-9, fbxl-3, haf-7, F48E8.3, vps-34, unc-83, cyp-33C7, ikb-1, mnk-1, Y57G11C.18, let-23, far-3,
cyp-34A5, sek-1, C50D2.7, C27H5.2, tag-196, M28.8, acs-17, php-3, F59B2.8, nhr-90, pamn-1, W01A11.1, acs-11, nhr-43, memo-1, nhr-144, tos-1, Y42G9A.3, C49G7.7, F15B9.6, snx-27, hir-1, ZK1290.13, math-27, dod-24,
cytb-5.2, hpo-15, R03A10.5, R03G8.3, cest-35.1, F26F12.3, drh-2, camt-1, nhr-62, byn-1, ipla-7, nhx-4, lst-6, unk-1, nhr-46, nhr-146, K08E5.5, Y9C9A.16, lgmn-1, pgp-11, mfb-1, F32B5.6, math-3, mdt-15, mekk-3,
Y70G10A.3, pmt-1, F35E12.6, nhr-14, lpin-1, nhr-4, nhr-88, tps-1, F46G10.2, dhhc-4, nhr-130, rin-1, hif-1, M01H9.3, snf-1, F31F7.1, sma-6, Y71G10AR.4, gon-2, syx-2, T01D3.6, F41E7.2, prkl-1, F18C5.10, vhp-1
